# ribonucleoside triphosphate catabolic process

Organism: Canis lupus familiaris
Source: Gene Ontology annotations
Aspect: biological process
Evidence codes: IBA biological aspect of ancestor; IEA electronic annotation

The chemical reactions and pathways resulting in the breakdown of a ribonucleoside triphosphate, a compound consisting of a nucleobase linked to a ribose sugar esterified with triphosphate on the sugar.

Genes annotated directly (6):
- ENTPD1 (ectonucleoside triphosphate diphosphohydrolase 1): involved in, IBA
- ENTPD2 (ectonucleoside triphosphate diphosphohydrolase 2): involved in, IBA; IEA
- ENTPD3 (ectonucleoside triphosphate diphosphohydrolase 3): involved in, IBA; IEA
- ENTPD4 (ectonucleoside triphosphate diphosphohydrolase 4): involved in, IBA
- ENTPD7 (ectonucleoside triphosphate diphosphohydrolase 7): involved in, IBA
- ENTPD8 (ectonucleoside triphosphate diphosphohydrolase 8): involved in, IBA; IEA

Identifier: GO:0009203
Synonyms: ribonucleoside triphosphate breakdown; ribonucleoside triphosphate catabolism; ribonucleoside triphosphate degradation
Parent terms: is a nucleoside phosphate catabolic process
Child terms with annotated genes: pyrimidine ribonucleoside triphosphate catabolic process (1)
